# PGE2

Organism: Homo sapiens
Source: Probes & Drugs

Targets (8):
- PTGDR (prostaglandin D2 receptor): biochemical pActivity 5.53
- PTGFR (prostaglandin F receptor): biochemical pActivity 6.92
- PTGER3 (prostaglandin E receptor 3): biochemical pActivity 9.48
- PTGER2 (prostaglandin E receptor 2): biochemical pActivity 7.77
- HPGDS (hematopoietic prostaglandin D synthase): biochemical pActivity 6.51
- PTGIR (prostaglandin I2 receptor): biochemical pActivity 6.13
- PTGER1 (prostaglandin E receptor 1): biochemical pActivity 8.04
- PTGER4 (prostaglandin E receptor 4): biochemical pActivity 9.42
